Organism: Homo sapiens
Source: LncTarD

Positively regulated targets (1):
- MALAT1 (metastasis associated lung adenocarcinoma transcript 1): Peripheral primitive neuroectodermal tumor, transcriptional regulation, cell proliferation(+); PMID 28336564

Regulator (lncRNA or gene): SYK (spleen associated tyrosine kinase)
